# cytosol to endoplasmic reticulum transport

Organism: Sus scrofa
Source: Gene Ontology annotations
Aspect: biological process
Evidence codes: IEA electronic annotation

The directed movement of substances from the cytosol to the endoplasmic reticulum of a cell.

Genes annotated directly (2):
- TAP1 (transporter 1, ATP binding cassette subfamily B member): involved in, IEA
- TAP2 (transporter 2, ATP binding cassette subfamily B member): involved in, IEA

Further genes annotated to more specific terms (2):
ATP2A2, TMEM94

Identifier: GO:0046967
Synonyms: cytosol to ER transport
Parent terms: is a intracellular transport; is a transmembrane transport
Child terms with annotated genes: magnesium ion transport from cytosol to endoplasmic reticulum (1); calcium ion transport from cytosol to endoplasmic reticulum (1)
